# PMC5549971 F4

Organism: Homo sapiens
Source: Enrichr library PFOCR Pathways 2023
Set type: genes read from a pathway figure of a published paper
Resource: https://pfocr.wikipathways.org/

Genes (24):
RHOA, KRAS, GHR, RHOC, PLAT, ATF3, HPGD, CST3, VDR, VCAN, JUN, XDH, NKX2-1, FOS, NRAS, TPR, EGF, TRPS1, NFYA, CAT, RELA, LAMC2, AR, MTOR

Study: PMC5549971
